Biliary atresia
Homo sapiens, Human Phenotype Ontology gene annotations

Atresia of the biliary tree.

Identifier: HP:0005912
Synonyms: Atresia of bile ducts; Biliary duct atresia
Parent terms: is a Abnormal biliary tract morphology
Child terms with annotated genes: Extrahepatic biliary duct atresia (1); Intrahepatic biliary atresia (8)

Genes with this phenotype in their diseases (4):
- ZIC3 (Zic family zinc finger 3): heterotaxy, visceral, 1, X-linked (OMIM:306955, 1/11)
- GATA6 (GATA binding protein 6): heart defects, congenital, and other congenital anomalies (OMIM:600001, 1/15); Pancreatic hypoplasia-diabetes-congenital heart disease syndrome (ORPHA:2255, very rare)
- ERCC4 (ERCC excision repair 4, endonuclease catalytic subunit): Fanconi anemia complementation group Q (OMIM:615272, 1/2)
- RFX6 (regulatory factor X6): hypoplastic pancreas-intestinal atresia-hypoplastic gallbalder syndrome (OMIM:615710)

Further genes annotated to more specific terms (9):
- INPP5E (inositol polyphosphate-5-phosphatase E)
- RPGRIP1L (RPGRIP1 like)
- LONP1 (lon peptidase 1, mitochondrial)
- VIPAS39 (VPS33B interacting protein, apical-basolateral polarity regulator, spe-39 homolog)
- TMEM67 (transmembrane protein 67)
- CC2D2A (coiled-coil and C2 domain containing 2A)
- TCTN3 (tectonic family member 3)
- CLDN1 (claudin 1)
- VPS33B (VPS33B late endosome and lysosome associated)
